Disease: autosomal dominant cerebellar ataxia, deafness and narcolepsy
Species: Homo sapiens
Database: Alliance of Genome Resources disease annotations
Description: An autosomal dominant cerebellar ataxia that is characterized by ataxia, sensorineal deafness, narcolepsy with cataplexy, and dementia, has material basis in mutation in the DNMT1 gene.
Identifier: DOID:0050968
Synonyms: ADCADN; cerebellar ataxia, deafness, and narcolepsy
Parent terms: is a sensorineural hearing loss; is a autosomal dominant cerebellar ataxia; is a narcolepsy
Evidence codes: IAGP association of genotype and phenotype

Associated genes (1):
- DNMT1 (DNA methyltransferase 1): implicated, IAGP
